regulation of mitotic cell cycle
Danio rerio, ZFIN single-gene phenotypes, by affected structure or process

Any process that modulates the rate or extent of progress through the mitotic cell cycle.

Identifier: GO:0007346
Synonyms: mitotic cell cycle modulation; mitotic cell cycle regulation; modulation of mitotic cell cycle progression; regulation of mitotic cell cycle progression; regulation of progression through mitotic cell cycle
Parent terms: is a regulation of cell cycle
Regulates: regulates mitotic cell cycle
Child terms with annotated genes: regulation of mitotic cell cycle, embryonic (7); negative regulation of mitotic cell cycle (2); regulation of mitotic cell cycle phase transition (2)
Aspect: biological process

Genes whose perturbation gives this phenotype (1):
- wdr36 (WD repeat domain 36): (disrupted) WT + MO1-wdr36 ZDB-PUB-080515-6

Further genes annotated to more specific terms (9):
cdc6, h2af1al, cdkn1a, gnl2, gmnn, racgap1, mcm5, gnl3, cdt1
